# Increased Granulocyte Number (MP:0000322)

Organism: Mus musculus
Source: Enrichr library KOMP2 Mouse Phenotypes 2022
Set type: genes associated with a phenotype
Resource: https://www.mousephenotype.org/

Genes (12):
- Bach2 (BTB and CNC homology, basic leucine zipper transcription factor 2)
- Cog6 (component of oligomeric golgi complex 6)
- Cxcr2 (C-X-C motif chemokine receptor 2)
- Ddx27 (DEAD box helicase 27)
- Dll1 (delta like canonical Notch ligand 1)
- Dph6 (diphthamine biosynthesis 6)
- Gmds (GDP-mannose 4, 6-dehydratase)
- Mysm1 (myb-like, SWIRM and MPN domains 1)
- Parvb (parvin, beta)
- Sik3 (SIK family kinase 3)
- Tent5a (terminal nucleotidyltransferase 5A)
- Vim (vimentin)
